Organism: Danio rerio
Source: Gene Ontology annotations
Aspect: biological process
Evidence codes: IEA electronic annotation

Genes annotated directly: involved in, IEA (8):
- aars1 (alanyl-tRNA synthetase 1)
- aars2 (alanyl-tRNA synthetase 2, mitochondrial (putative))
- aarsd1 (alanyl-tRNA synthetase domain containing 1)
- ears2 (glutamyl-tRNA synthetase 2, mitochondrial)
- eprs1 (glutamyl-prolyl-tRNA synthetase 1)
- farsa (phenylalanyl-tRNA synthetase subunit alpha)
- qars1 (glutaminyl-tRNA synthetase 1)
- tars3 (threonyl-tRNA synthetase 3)

Further genes annotated to more specific terms (24):
gars1, tars2, mars1, dars2, sars1, vars1, si:ch211-256m1.8, cars1, iars1, cars2, yars1, yars2, iars2, nars1, sars2, lars1b, wars1, dalrd3, gtpbp3, mars2, qrsl1, hars, wars2, gatc

GO term: tRNA aminoacylation
The chemical reactions and pathways by which the various amino acids become bonded to their corresponding tRNAs. The most common route for synthesis of aminoacyl tRNA is by the formation of an ester bond between the 3'-hydroxyl group of the most 3' adenosine of the tRNA and the alpha carboxylic acid group of an amino acid, usually catalyzed by the cognate aminoacyl-tRNA ligase. A given aminoacyl-tRNA ligase aminoacylates all species of an isoaccepting group of tRNA molecules.
Identifier: GO:0043039
Synonyms: aminoacyl-tRNA biosynthesis; aminoacyl-tRNA biosynthetic process; tRNA charging
Parent terms: is a tRNA metabolic process; is a amino acid activation
Child terms with annotated genes: tRNA aminoacylation for protein translation (29); glutaminyl-tRNAGln biosynthesis via transamidation (2)
